Regulon: AT2G28810 binding targets (part 1 of 3)
Species: Arabidopsis thaliana
Database: Plant Cistrome DAP-seq (O'Malley et al. 2016)
Family: C2C2dof
Product: Dof-type zinc finger DNA-binding family protein
GEO sample: GSM1925170
Assay: DAP-seq on PCR-amplified, unmethylated leaf genomic DNA
Peaks: 25591
Target rule: peak summit from 1,000 bp upstream to 200 bp downstream of the gene start

Genes with a peak near their start (8412):
EDS5, GDU4, AT3G02880, AT1G70990, AT3G17900, AT2G40650, AT1G18770, GLDP1, GolS4, AT1G28630, SWC2, AT1G43020, AT3G07270, AT3G09040, AT5G11500, BGAL1, AT2G40113, AT5G38960, EMB2719, AT1G16210, AT2G19582, AT5G56100, AT5G27800, RABA1d, AT1G53705,
LPR1, AT1G74120, AT4G35360, F8H, AT5G44950, AT2G28080, AT3G60690, AT5G38510, AT1G63520, LCR6, MYB26, IAA33, AT4G31650, AT4G37280, MIR167a, BXL1, AT1G49420, AT2G20170, FBW2, AT2G33320, AT1G13570, AT3G59510, MIR169a, AT4G38010, KAT1,
AT5G18037, CYP71B7, NCLPP7, AT1G69290, ROPGEF10, GH9C2, AFP1, EDA34, AT5G01440, TRM24, emb1129, MLO2, AT2G28810, AT5G47610, AT3G25460, AT5G51410, AT3G24210, AT3G16940, PLP3a, ABCC1, AT3G47200, ARP1, NIT4, GLK2, AT1G51610,
AT2G01800, ORC3, AT1G57700, AT1G62085, AT5G55050, AT5G49960, AT5G45170, AT1G48830, AT2G38240, CRD1, AT5G44090, AT3G45555, AT1G36380, SYP23, AT1G15280, AT5G57790, AT5G13030, PDLP1, TRN2, HSL2, AT4G24610, AT3G45810, PTR1, AT5G54020, AT1G77770,
AT1G12190, AT4G05265, RIP2, NET1C, MSL5, VAMP713, NAC096, AtIPCS1, Hsp70-2, AT2G04305, bHLH104, AT1G18470, RCF3, TLP1, AT3G26560, bZIP, AT4G23050, AT2G34730, AT3G62530, AT2G45850, UGT72E1, AT2G26600, AT3G15750, ECA2, SULTR2;1,
AT4G37380, CB5-B, HK2, AT3G58420, AT5G40860, MYB3R2, AT5G12150, MC8, AT3G48550, AT5G01590, AT1G02040, FUT11, AT4G35320, BUBR1, AT1G77670, AER, MYB16, AT2G24440, PRA1.H, UK/UPRT1, PLIM2b, AT3G50810, AT4G19670, AT5G01030, AT2G27700,
AT4G34630, AT4G33830, AT3G61210, AT5G47250, AT5G10650, ABCG22, AT5G35470, AT3G54500, AT1G11210, AT5G01660, AT5G46170, PHOT1, FRO8, AL5, AT2G31370, AT2G30115, NdhU, AT2G22050, AT5G29613, ROPGEF3, AT2G29770, WHY3, AT4G24265, CP1, AT5G03905,
AT1G51538, AT1G55680, AT5G15790, AT5G35430, PXY, SULTR3;4, emb1997, AT2G28540, AT4G34840, GPCR, AT5G57410, SWEET13, AT1G76380, AT1G29520, ELF3, AT2G39980, CAX9, AT3G17740, AT5G28910, NAC036, AT1G30070, AT1G17970, AT1G72010, AT1G64610, AGD6,
PnsB2, AT2G05580, AT3G27320, AT1G66720, AT5G16460, AT3G58690, PUM8, AT3G06390, AT5G07710, AT4G37700, AT3G27340, AT3G46720, AT1G53430, AT2G10940, MAP2B, AT4G14900, AT1G68470, AT4G29680, AtNug2, PUB22, AT4G27745, AT1G29370, AT5G05420, AT5G65170, DFL1,
AT1G45150, AT1G23520, NCED6, EMB1444, AT3G45850, AT1G24148, CYCA1;1, AT2G47670, AT3G17550, TIM44-2, AT2G46150, AT1G63300, AT2G36325, UBP20, AT5G44230, AT2G10975, AT3G25910, AT3G50390, CRK18, ALL1, AT1G53023, AT3G50800, AT5G28690, AT5G05657, CYP71B36,
AT1G14470, AT4G03440, PME3, DUF9, PP2-B1, PGI1, AT1G22660, AT2G48075, AT1G24210, AT4G29033, AT4G25433, AT4G13620, AT4G33140, AT1G24388, PFA-DSP1, AT2G28140, AT4G11911, MAPKKK17, EDA18, AT1G68568, SPL5, AT5G25050, TIFY8, ARCK1, AT2G28085,
AT2G34040, AT5G35610, PPa1, AT5G20810, CLC-A, AT1G64760, TPR2, AGP24, AGP10, AT1G64065, AT1G80630, AT1G26930, AT1G20890, AT3G62970, AT2G28660, AKINBETA1, NAC080, AT3G45285, AT5G45540, AT3G27050, AT1G14200, RAB8, AT1G76110, AT3G45430, MLO8,
AT4G31660, RNS3, EEL, AT4G15990, AT5G17140, AT2G17723, PBB2, MFDX2, AT3G56540, GSTF8, GTL1, AT1G02360, AT5G60610, GRXC1, COBL2, AT5G57510, GR-RBP3, AT1G10780, AT4G04200, AT3G51700, XK-2, AT4G28930, eIF6B, AT2G25312, AT4G40045,
RPS14, AT1G27430, AT2G30540, AT3G32160, AT1G53180, AT3G18420, SSP4b, TUB8, AT4G11440, AT4G13918, AT2G37030, AT5G61530, PUM2, AT3G50550, AT1G64850, VPS26B, PRSL1, AT1G79570, AT5G40150, AT1G67130, AT4G15430, AT1G15030, AT1G15430, AT3G26540, LETM2,
AT3G32940, LINC3, AT2G26340, AT1G69170, CASP3, AT1G08910, AT5G39471, AT2G39560, PLDGAMMA1, AT2G42560, AUG7, AT5G51470, PDF2.1, OFP6, NAC005, AT2G25790, DEL1, MIR395a, AT2G19080, MIR158b, alpha-ADR, AT3G15356, AT3G15480, AT1G51520, AT1G12440,
NPY5, HDA05, AT2G48080, AT1G55550, AT5G55650, AT1G72580, Kin3, NTL9, AT1G58110, AT5G55550, AT1G17744, WAVH2, AT1G71866, AT2G44660, Fh5, AT1G21740, AT1G63810, GAUT1, AT5G14020, KUP11, MIR781a, CSLA02, AT5G40405, AT1G61065, STN8,
JMJD5, AT3G17370, AT1G72500, AT1G47390, AT2G28671, AT5G60580, AT4G27240, SOB3, AT5G02435, AT5G01700, AT3G54160, AT1G06880, AT5G15950, SHA, JAZ3, WRKY61, AT4G10630, VHA-A2, APT3, AT3G03010, AT2G32795, AT1G63830, APG2, CHR11, AT1G80245,
FNR2, AT5G67620, scpl31, AT4G10140, AT2G35170, AT5G41310, HSPRO2, AT2G32785, STH, AT1G49580, AT4G28815, AT1G34320, AT4G34750, PRE5, WRKY29, UGT76C2, TRM28, PAN, ZR3, AT1G69350, AT3G30705, ATCRT1, AP3, NLP7, FKBP13,
AT5G55830, RLP38, AT2G18590, FRS4, AT1G34470, AT4G24550, AT2G15760, AT1G54020, MIPS3, GLN1.3, IDD14, AT2G39270, TBL32, AT5G20060, WRKY24, AT1G65050, MIR157a, AT1G03365, AT3G11773, ITPK4, RLP35, AT2G19220, LPP3, AT3G23685, AT3G04960,
AT5G60470, SULTR1;3, CHX9, AT5G11470, AT5G49665, AT3G01750, AT1G53770, OPT3, AT2G19360, AT3G58290, AT5G14330, AT2G05920, IDD16, MIR172e, AT1G24420, AT5G42765, AT3G01060, AGL20, AT3G17261, WAKL1, BRL1, GH9B8, AT1G57850, AT5G49215, AT4G22165,
AT4G38340, AT5G41110, AT4G27660, AT1G78865, AT2G36700, AT1G13000, AT4G36140, SIM, AT3G52610, AT2G39320, AT5G55270, AT5G61190, AT3G25210, AT4G12950, AT3G14160, AT4G17650, MYB22, AT5G15265, AT4G18630, AT1G10610, AT2G11910, AT5G36930, AT1G77500, AT5G57060, WRKY15,
ProT3, AT5G39380, AT5G13090, PUP16, PIF3, XCP2, AT1G20760, LpxB, AT5G52660, TEL1, AT1G52110, AT3G22940, AT2G46900, AT4G33820, UBP22, AT5G37250, AT3G56580, SDG11, AT3G17998, XERO1, AT5G10990, AT5G55056, AT5G09445, AT2G44300, AT4G22560,
AT3G54390, AT4G26582, AT5G41760, AT5G04920, CYP84A4, AT2G19300, ORP4C, AT5G60720, AT1G77890, AT1G55210, AT4G31640, AT5G67170, AT3G61920, AT3G61660, EMB2768, AT5G54585, NF-YA9, GSL1, ERF104, AT2G35736, AT1G07710, HSF4, AT2G21680, AT3G07620, GA3OX3,
AT2G16955, AT5G26300, AT5G49060, CID12, ABCG10, AGL55, CDPK9, ATDAD1, EBF1, AT1G15790, PUM20, AT2G42140, AT4G36840, ckl10, AT5G17720, AT5G11870, RTFL5, AT3G53950, AT1G53980, AT4G33985, AT4G12360, AT4G31740, CYCP4;1, AT1G25230, MEE8,
AT5G06380, AT4G39750, VDAC2, AT1G09460, RTFL18, AT3G58450, AT4G23930, AT3G07540, AT1G10800, AT2G18930, AT1G27180, AT3G22723, AT4G00880, HTB2, EDA3, AT1G61320, eIF6A, AT2G20616, HBI1, AT3G25260, AT1G59630, LCR29, AT3G08680, AT2G06562, AT4G10613,
AT1G05330, CRK1, AT4G35720, AT3G14460, AT1G52130, AT5G66530, AT5G56690, U2.2, AT1G28940, AT4G21895, AT3G14410, GLU1, AUF1, AT3G46910, AT4G14548, SDR5, AT5G03360, AT2G42955, AT2G36600, AT2G37240, SDR1, AT5G15948, AGT3, MLP-300B, AT3G61950,
AT3G59750, AT4G26675, LCR12, AT2G18780, AT3G27330, HA6, DCL1, AT5G55690, AT1G67600, VAR1, ATXRCC1, EC1.4, AT4G00893, AT4G32510, CSY5, AT3G25030, CSY3, AT1G15060, AT3G48131, GRF4, AT5G47730, AT2G35250, AT5G58787, CYCD3;1, AT1G53660,
MIA40, AT3G23910, AT1G02470, NRAMP1, AT5G57170, RRP41, G2484-1, AT3G57160, AT1G03670, AT5G25410, AT5G23100, AT1G64625, ACR4, AT3G03150, AT5G04760, AT3G10180, AT5G02680, GRX480, PUB17, AT4G37520, AT4G07786, HIPP27, BGLU12, AT1G75340, MIR169c,
AT5G66211, IQD12, AT5G64220, AT1G27595, AT5G24250, GOS11, AT1G19320, AT2G40110, TIM13, AT1G33950, H2AXA, AT5G14210, ABCI18, PLP6, AT5G46770, EHB1, AT5G42053, AT5G59840, AT3G06890, CSLA14, PXMT1, AT5G05190, MIR168a, AT3G13820, AT5G47260,
AT1G74680, SK4, AT2G03822, AT5G18230, ABCB11, ACD2, NPH4, UBQ1, AT5G11070, SHP1, KUP5, AT1G21660, AT1G77220, AT3G58240, AT2G40400, CSD2, AT5G08670, AT3G24600, AT1G51240, AT5G17847, AT3G10330, AT4G27595, AT5G04380, ASY3, AT4G24710,
MYB6, EDS16, AT5G47400, NST-K1, AT1G59535, CAM5, MYB82, AT5G60270, AT5G49440, AT3G53390, AT4G13590, AT1G77880, ATRZ-1A, MIR399a, MORF1, AT1G13920, UGT71B6, ATCSLC08, SWEET12, AT1G13380, CYP71A24, AT5G49015, UPS1, SOG1, mtLPD2,
AT3G52360, PIN4, GASA6, AT5G64250, AT5G38895, ABI1, AT1G77040, AT5G60680, AT5G52030, MLO10, AT5G24750, AT3G19100, EIF4A-2, AT5G17760, AT1G73380, AT2G39790, NF-YA4, AT4G23040, TCP4, IPP1, FRS7, SEP2, AT1G69900, AT1G05790, AT4G01860,
AT1G29160, EDA7, AT1G18340, TTL1, DRP4C, AT4G21366, AT1G70280, UGT85A5, AT4G32820, AT5G16090, AT1G18740, AT3G58760, AT4G20430, AT5G27889, AT1G68940, AIL6, AT4G32970, IQD22, AT1G21000, AT5G38310, AT5G14495, VPS15, KT5, AT1G11940, AT2G20722,
AT3G09980, CLE5, AT1G22700, AT1G79640, GSTU26, AT2G24250, CARA, AT3G52230, AT5G40960, CLE44, AT4G11560, AT2G25430, AT3G21610, FLD, AT1G47395, AT4G38092, AGL14, AT1G13010, AT4G08240, AT5G64600, IMB1, MYB96, AT3G59730, AT1G27190, GEX1,
AT4G29650, KAB1, AT2G40570, ERL2, AT5G20610, BRG3, TPLATE, AT4G14740, SUVH7, AT3G14840, RBL2, AT5G47070, TIR1, GlcNAc1pUT1, AGL53, DPL1, AT3G10790, PHB3, MES10, HAB1, AT2G31410, AT5G59790, AT3G04855, SFR2, AT4G29735,
AT4G01865, AT3G47570, AT3G14170, AT2G16750, MBD5, PBE1, RHD1, AT2G45060, AT1G75230, AT5G37000, AT3G54680, CRK3, IBR10, MEKK1, UGT72E2, VCL1, AT5G54620, AT2G21860, AT5G10820, AT2G16230, ARO4, AT5G16680, AT1G22630, AT1G16640, AT5G38270,
AT5G13980, AT2G33400, AT4G27360, AFP2, AT5G23430, AT5G18260, STRS2, GRF5, AT5G03990, HRD, KLCR2, AT5G18550, AT1G50820, AT4G19380, SUS3, UGP1, EXO70B1, AT1G48980, AT4G39680, AT1G21810, PSD3, MYB50, AT1G62160, AT1G80120, AT3G20966,
AT2G03230, AT1G12380, AT1G34640, AT5G12930, AT1G30660, AT3G59680, BMY3, VHA-A3, AT4G01580, AT4G01671, AT1G75980, AT1G06690, IRE1-1, MIR164c, AT1G68862, AT3G60560, PCB2, AT1G23150, AT1G68585, AT1G35375, AT1G27385, AT4G18520, AT2G45100, WRKY27, AT5G53410,
NPH3, SUVR4, AT2G47250, AT1G36925, WRKY74, HAC5, XPB1, AT3G18640, DGK6, AT5G60820, AT2G46630, AL7, AT5G24593, AT2G39851, EDA2, AT1G28060, AT5G01880, TRFL6, AT5G18310, AT1G61960, AT2G14290, AT1G58037, AT2G23780, AT1G51580, AT4G32270,
AT3G01490, PGSIP1, CYP77A4, AT4G12670, cPT8, AT5G64401, AT3G62080, AT2G26030, SK20, NUDT10, AIF1, AT3G03550, ARR11, AT3G56780, TRM13, AT2G40120, HO4, AT5G03380, AT5G02930, AT3G02560, AT5G66820, AT1G34420, AT2G19660, CYP714A2, AT1G15850,
MAKR3, ECHIA, AT3G04990, AT5G41350, KEA4, AT4G38980, sks11, AT2G23890, AT1G67590, GATA27, AT1G53366, GRF8, AT3G06435, AT5G48020, AT5G60615, AT5G59110, AT1G36095, AT2G10537, GUS2, AT5G16950, BGLU36, ACS2, AT1G05280, MEE40, AT1G65810,
KTF1, AT5G04238, AT4G35510, AT2G42730, HB-12, AT5G17730, OTP81, AT4G21920, AT1G70120, BRCA2(IV), AT5G45120, FUT2, AT3G49890, EBS3, AT1G22410, AT3G26820, AT4G01090, AT5G48360, AT5G32440, XTH10, AT1G51890, VPS34, AT2G03931, AT5G64950, ICK1,
IDN2, APS3, NDC1, ACS4, AT5G14480, NAPRT1, AT3G20155, TCP8, CB5-E, AT1G09575, AT1G73850, AT4G22217, AT3G13910, AT5G16450, AOX2, PHB, AT1G75490, scpl17, AT2G43230, AT5G45220, CYP709B1, REV1, AT2G13720, AT3G16220, AT5G59390,
MT2A, SCPL32, AT1G06360, AT2G30450, AT3G22142, AT1G66360, AT5G35050, BEH3, RPT5B, AT1G28040, GALT1, TBL43, AT3G59068, PSK6, AT1G05675, BBX27, GSO1, AT4G15700, AT5G14370, FUS5, PPC3, AT1G17940, bHLH121, MYB40, AT1G31319,
AT5G19120, AT1G35350, MORF3, AT5G18360, AT2G15240, AT5G06120, AT5G22530, AT4G37550, AT3G22850, RAB7A, AT4G18840, AT5G06610, AT1G29380, AT5G62900, AT5G53592, AT2G14835, AT2G30020, AT1G13609, FTA, MIR169m, AT3G28925, CYP71A25, LTI30, HBP1, AT4G27890,
AT1G14970, AT1G63730, AT2G31432, HSFB4, sks13, AT5G10060, AT3G16210, AT1G28100, UMAMIT20, AT1G62500, AT1G76590, AT1G55475, AT5G43790, AT5G44578, AT1G76965, AT1G23180, CCR1, RTFL9, AT2G04910, DRNL, MYB305, AT4G26580, GRF1, AT5G37310, AT2G31218,
PDF1.2c, AT4G03443, AT2G35120, AT2G40780, AT1G33480, TCP3, AT4G33960, AT1G62305, AT5G49260, AT2G40116, AT2G31210, AT5G56480, AT4G38790, AT3G25870, ARF16, MAKR2, ATRX, AT4G31240, RUP1, CLE42, NUDX25, AT5G15845, AT1G08035, AT5G45500, MEE5,
AT3G03240, ATMYC1, AT3G57157, AT1G02300, MIR159a, sks10, NOL, MYB32, CYCA3;3, AT3G23310, AT3G59765, AT3G60450, AGO10, SUVR1, AT4G26490, AT3G60210, AT2G23700, LCR49, AT2G41170, AT1G72920, AT2G20618, AT4G21870, ABI2, AT5G44550, AT2G31820,
AT5G19960, NTRB, AT4G38780, AT3G42770, AT4G34280, AT5G48140, AT4G18930, AT1G11120, AT1G63740, AT3G26511, BRK1, RTFL19, CYP79C2, AIP2, MIR824, AMSH2, NUP1, AT1G78810, AT5G63190, MIR395d, AT5G12920, RGL2, AT1G49960, AT1G64620, AT1G29770,
AT5G09720, HDG8, AT3G44970, AT5G47300, AT5G06400, MYB62, NTL, AT5G38650, AT5G54148, AT5G09462, AT5G54480, RPT6A, EFE, AT3G17680, AT1G20015, AT4G29090, IDA, scpl10, AT4G04745, AT4G11910, AT3G59300, EIN2, AT4G39630, AT5G19473, AT2G31390,
MST1, RABG3d, AT5G39770, AT5G66950, AT1G54460, RIC10, AT2G33490, AT2G05720, CRR42, PUB38, CB5-C, GLX2-5, AT3G57950, PPL1, AT5G56430, SQE3, SDG29, AT5G54980, SCPL15, AT2G32090, AT3G02370, TAS3b, AT2G19420, ASF1B, AT4G01895,
AT3G45820, AT3G59450, MYB29, HAT14, AT4G34960, PDLP2, AT3G63050, AT1G27690, AT5G43230, AT3G50120, AT4G19650, TADA, SCAB1, AT1G65483, LOJ, AT4G23370, RR22, SINAT2, AT2G37910, AT1G76140, AT2G44280, EXPA15, c-NAD-MDH2, RGLG2, BIN2,
AT2G42690, AT4G37810, AT1G75810, AT1G33760, AT1G65780, IQD13, BBX8, AT1G74860, DPB2, SERK5, AT2G25482, AT4G10890, AT2G26230, MOB1-like, FBH4, AT5G05530, MSH4, GATA14, NRPD2B, AT1G71430, KUF1, AT1G44160, BRL3, AT2G24280, G6PD1,
AT4G09640, D27, BGAL10, MEE9, AT3G49450, CRK11, AT2G20320, AT3G48820, GL3, AT5G10590, AT5G44894, AT2G44070, AT5G45310, AT5G55750, AT5G37530, AT1G23040, ABCD1, AT2G23672, CIPK1, AT3G60710, GOX2, AT3G51075, AT3G51710, AT3G17155, RPF2,
OPCL1, SPA3, SVR7, MYB41, AT1G78730, AT5G46810, CEN2, AT1G63410, AT5G59170, MSR1, IRX15-L, AT1G55270, AT3G27400, RCY1, AT4G27740, AT5G56810, CEP1, AT2G31271, AT1G62690, CYP94B3, AT5G58120, AT1G05670, UGD3, AT4G14490, RLK902,
AT1G22440, AT4G10740, FHL, CLO4, AT4G34780, MIR866, AT5G24570, TRM14, AT1G53440, P4H5, AT3G19460, AT4G25170, AT4G14403, AT5G48940, AT1G76360, BSMT1, AT3G07790, AT2G47720, AT1G34010, AT3G12950, AT3G13880, AT5G51795, ZFP7, AT5G51920, AT5G45200,
ATGP4, AT4G23520, AT5G37730, AT1G48510, AT2G37200, AT3G50200, VAMP711, AT5G18950, AXR4, AT1G76700, ROPGEF13, AT1G62030, CYCP1;1, AT5G41970, SHY2, AT4G33890, TBL38, AT3G02760, AT1G57775, BAP2, MES16, AT1G17300, AT4G18440, SPK1, CNX1,
AT2G30940, AT5G46025, AT1G57830, AT1G66450, AT1G47480, SHW1, PERK1, NAC099, AT5G27930, UGT71B1, AT5G06685, AT1G61310, AT4G13820, AT3G05570, AT2G47120, AT3G43960, AT4G39865, AT5G63230, AT5G36001, YSL3, COL2, ROPGEF11, AT5G22490, NDL3, CYP721A1,
RPS17, AT1G17030, PG2, AT1G29980, AT2G30984, WRKY35, ELO1, AT2G04750, TPS5, OVA1, NIP2, MYB113, AT2G06020, AT1G31440, MYB101, AT5G61140, AT1G48180, OXP1, AT5G08780, AT4G15053, AT5G23155, AT1G18460, AT3G06455, AT5G52882, AT3G60075,
AT3G46700, AT4G38552, GATL5, AT2G28690, AT5G65260, AT1G50830, IP5PII, AT1G32670, AT4G28830, AT3G07115, AT5G45320, AT5G51440, AT4G27560, NUDT8, NAC050, AT4G26920, AT1G12000, CLPS3, AT3G46220, AT5G38080, AT3G28960, AT2G31550, AT1G13670, E2F3, AT1G14020,
AT4G16045, AT2G27420, AT1G26761, AT3G11180, CIB5, RANGAP1, WHY1, AT1G07700, AT3G21710, UMAMIT22, AT1G70810, AT1G47670, AT1G36732, ABCG9, AT2G20595, TAS1A, AT1G62870, AT3G25130, AT5G57480, AT1G05805, AT5G28010, CAM9, AT3G57600, AT3G03460, AT3G61390,
AT1G67640, AT3G04760, TMK1, CDKD1;1, AT2G22460, PIP5K2, AT2G20805, INV-E, IAA32, AT5G03775, AHL18, AT1G54310, AT5G67000, AT2G24615, AT4G16695, AT3G23760, AT1G70390, AT1G26550, ICR1, AT1G12805, AT4G38560, AGP27, AT5G06470, PHIP1, LON1,
AT2G47500, EMB3123, AT4G10507, AT2G38370, AT1G02150, SIP1;2, AT3G63003, AT3G49142, GDU2, SIR, TIP, CAM2, AT1G48530, AT1G06810, MUB4, AT5G38212, AT2G20060, THE1, AT3G55050, MES3, AT1G52820, AT5G19710, ENODL5, AT3G22020, NPQ6,
AT2G01818, AT4G28080, CIP1, AT5G63905, AT1G32280, AT2G22900, RGF7, AT5G30495, AT5G59105, PSK1, AT4G23720, ATPK7, AT2G40480, AT1G68330, SHV3, AT1G14770, GRP18, AT4G04315, AT4G23530, RAX2, PME61, AT3G63480, AT4G32350, OZS1, AT2G46380,
NPU, HGO, AT3G03930, SIP2;1, LCR69, AT5G62620, AT2G39975, AT2G02410, AT5G17630, CIPK2, AT5G41730, AT5G24600, AT1G67880, DRT101, AT5G45180, AT4G11690, AT2G43945, AT3G59850, AUR1, AT1G04330, AT1G48210, emb1441, AT1G64920, AT2G18140, AT2G37035,
AT3G51720, AT4G33700, AT5G41750, AT3G58020, BNS, AT1G21510, UDG4, NRAMP2, AT1G75090, ATZW10, AT1G69030, AT3G06150, ORP4A, AT3G48060, AT5G46080, AT1G65342, AT2G37420, AT3G19035, PLA2-ALPHA, AT3G59580, AT1G80750, PP2-B5, TAF4B, AT1G61080, SDF2,
AT2G29260, NUDT5, AT5G05820, CYP81D1, AT2G16200, TAP38, AT2G35155, TH9, AUG2, GLP5, AT5G03110, AT1G70150, AT1G64405, AT5G66000, AT3G06778, BSK6, UMAMIT41, AT1G64330, AT1G53860, TAR2, OPT9, FMO GS-OX5, SDP6, AT3G16230, AT1G80950,
AT5G51260, AT2G18670, MIR447c, AT2G01370, AT1G67190, HAB2, IPS1, AT1G26190, AT3G58600, NAF1, FDM1, AT1G62270, DUR, XTH14, emb1138, CNGC14, AT2G15440, CRK36, AT2G40435, AT2G27228, AT4G27880, AT1G54280, CYCA2;3, AT3G54580, DECOY,
ALPHA-SNAP1, AT2G03630, AT4G37860, COL9, GR1, EIL3, AT5G49050, PP2-A9, AT5G02540, NRT1.8, APL4, AT4G24090, PGIP1, RPK1, NAC105, CML11, AT4G01400, HSP60, AT3G52920, AT5G54720, HDA9, AT1G33680, LAZ1, HAOX2, SNRK2.2,
AT3G61610, VAMP723, AT5G48515, AT3G59950, KCS19, WRKY62, AT3G28700, MYB37, HDG9, PIN3, AT5G38155, TGG1, AT3G07720, AT3G58770, AT1G16750, AT1G15920, AT3G55890, MYB111, AT1G25472, AT4G12690, AT1G06620, AT5G23970, NTMC2T6.1, AT2G05330, AT4G17720,
ERF110, AT3G59620, AT4G22513, AT3G50695, GTB1, MPK20, AT4G35733, AT5G54460, AT2G20710, AT2G30180, AT5G61495, COP1, POLGAMMA1, NGA2, AT3G52285, MIR169l, AT1G73610, AT3G58150, AT2G23680, ATG18G, AT2G05645, AT1G60783, PP2-B12, AT1G68140, SPPL4,
PLL1, AT2G30620, TAPX, AT4G38052, GPP1, AT5G18720, AT5G29231, MT2B, AT2G16250, AT1G75717, AT3G41979, AT4G09090, AT1G52460, AT1G73970, AT3G13630, WPP3, APT4, AT5G43455, AT1G05710, CLE17, SEX4, ATBRXL2, AT5G43000, CUC1, ARK2,
AT2G20142, AT3G22090, ADF10, LHCB4.1, AT5G23830, AT1G03590, AT1G54890, ATCHX8, RKP, AT3G11390, AGL61, AT1G43145, TMT2, AT3G45443, CRF6, FtsHi1, AT3G46190, AGL72, BGLU16, AT5G05830, AT4G31410, AT4G33170, BZIP27, AT1G03920, AT2G36350,
AT5G17700, HB23, GSTU13, AT5G10020, AT1G28395, AT2G40360, ENODL4, VAT1, AT3G54760, MEE62, AT2G21190, MBD8, AT3G52330, SWI3A, HSP81-3, AT5G12236, AT1G09640, AT1G67270, AT5G44150, FUR1, AT1G73440, AT1G32030, AT5G62820, AT1G26921, AT3G24420,
AT4G11450, AT1G02710, WRKY4, AT1G05370, JAL23, AT3G54780, MYB86, GLR2.2, GUT1, XND1, WRKY59, GRF3, CO, AT5G15254, FLA11, AT5G18661, AT3G49810, AT1G01073, NAC020, AGD13, AT4G31265, AT1G07650, AT1G21350, AT1G77655, AT3G52072,
AT3G13650, ACS7, AT5G45920, SWEETIE, PRR3, AT5G64342, AT2G04020, HTA6, MEO, AT3G17060, AT5G15670, AT1G06890, AT4G09360, PUX2, AT3G52260, AT3G11405, AT3G23420, SOL1, ROPGEF9, C/VIF2, AT1G66235, AT3G61947, AT3G43490, AT2G43340, AT1G28000,
ATH1, AT2G40260, AT4G14385, UGT71B5, AT1G28580, AT5G26190, AT5G52940, PHYB, AT4G13990, AT2G36330, NKS1, AT1G43010, CLE22, EMB2754, ABCB6, DSEL, AGL33, AT3G24190, AT3G03730, XTH26, AT4G08176, AT1G09665, AT1G48070, AT1G15760, AT5G07810,
AT3G42130, AT1G31772, SLK2, ADS1, AT5G67550, AT5G06020, RTNLB3, AT1G07210, AT1G07728, AT1G48750, HB-2, AT4G25260, AT3G58400, AT1G49990, GSL11, AT1G51805, CNI1, AT5G24830, AT1G31430, AT4G39870, ATCHX1, TPS10, DPA4, TTL, ckl8,
TOC34, AT5G56990, AT3G51620, AT2G37810, RALFL33, AT5G55140, AT2G01720, AT3G49820, AT3G59610, WRKY41, AT1G49360, RLP14, AT5G64343, AT5G67040, RBOHB, LTL1, PAG1, AT2G14060, PLA-I{gamma}1, AT2G04045, HSP1, AT3G47130, AT4G05260, AT5G41140, AT4G15680,
Nek7, AT5G41550, PDE135, ATHM2, AT3G18930, CPR1, AT3G28310, ATSERAT3;1, AT5G27810, RAC2, HSF1, LACS3, AT2G44290, AT4G31000, AT4G26390, AT5G04500, AT5G02730, AT4G22170, AT4G29110, CIL, AT1G15240, AT5G58375, PSAG, G-TMT, AT5G04885,
AT3G29130, AT1G07580, AT5G27790, AT5G47980, AT1G67660, NAC028, AT2G05050, AT3G62380, AT1G51355, AT5G01140, RAP2.4, AT2G26440, bZIP70, AT4G19970, PSD, AT1G55160, AT5G65180, AT1G50100, GC1, SPS1, AT2G15345, PP7, AT1G14460, AT5G23240, MPK14,
ATM1, AT1G22170, sks18, FOLB3, AT3G22670, AT3G27416, ATSK12, AT2G16005, AT2G31335, AT2G03780, CRCK1, AT1G27220, AT2G35880, FBH2, PAHX, ESP1, AT1G06440, AT5G41470, AT2G35970, AT2G18400, ATCSA-1, AT1G70250, AT5G61560, AT2G32110, AT5G56745,
ADCL, AT5G53930, AT3G14870, AT3G50050, AT2G40290, AFH1, AT1G04660, AT5G04730, RTE1, DFC, AT4G27585, AT4G25030, TAS1C, CRCK2, APK1A, HCA2, BSL2, AT5G66370, AT4G29580, AT2G04515, AT1G29320, ACBP3, AT1G47900, CYTC-2, AT2G40711,
AT3G49960, VAMP727, AT3G26747, TRFL5, AT2G28120, AT5G41740, THY-1, TRE1, AT1G15090, AT2G21188, AT3G28620, MSD1, Iqd4, AT3G56820, GPAT1, AT5G15480, AT1G76550, AT3G12730, AT4G02200, SUV2, AT3G14250, GP ALPHA 1, UNE15, ANTR2, AT2G42110,
AT5G37220, AT3G14172, AARE, ENODL10, J8, AT5G62800, AT1G73620, AT3G43833, GATL3, AT2G32060, AT1G53060, GulLO3, AT2G44760, AT1G03220, AT3G03020, AT1G73655, AT1G64195, VAMP721, CYP97B3, DSS1(V), TET5, AT4G17085, NAC103, MYB60, AT4G17245,
AT5G67130, SYP21, AT5G58680, AT1G02070, AT3G03000, AT1G29620, AT5G11660, J20, AT4G08160, HSD2, BAG2, AT5G01780, AT2G13295, AT5G59330, PDCB1, MIR172d, AT2G33960, PGL5, DTX35, ECT9, AT5G02700, AT5G38820, CRK19, AT5G40830, MYB58,
AT1G67000, AT1G75760, MIR417, AT2G34810, UNE9, AT4G27435, AT2G34110, AT2G42900, RBL14, AT3G06090, MEF21, AT5G59360, ZFN1, AT5G19257, AT2G23440, AT1G04380, Tic32-IVa, NAC6, AT2G23830, ARI15, AT3G45525, AT1G14755, AT3G10930, AT1G21520, VAMP725,
SDN2, AT3G61010, AT4G18150, EXO70G1, PPC1, D6PKL1, LDA, NAP57, ATL4H, AT2G07280, AT1G62420, AT2G04235, AT2G24470, AT5G19172, AT5G46160, GSL05, AT4G27870, AT1G02391, GLC, AT1G66860, AT4G03635, PP2-A7, AT1G57790, CYP81G1, SRO2,
AT1G61370, AT1G30860, AT3G49055, AT4G29640, RTFL6, AT2G19540, AT5G04710, NAP1;1, AT5G59450, AT4G00160, ALDH3H1, AT1G08050, AT2G11623, PTM, AT1G20400, AT5G59260, GUT15, AT1G79480, AT4G24050, AT1G67360, AT5G65320, AT5G63680, AT5G22620, LCR54, AT2G10020,
AT3G50780, AT5G50011, KAC2, AT4G17765, AT3G59670, AT2G46250, AT2G36355, AT5G52975, AT5G48657, AT1G35420, AT3G27884, PYD1, AT5G59055, AT4G29020, AT1G07473, WNK3, AT1G03720, NUDX15, AT5G07620, PUM13, COPT3, WLIM2b, AT3G22022, VIIIA, AT3G63450,
Hop3, AT4G20325, DREB2A, AT3G07690, AACT1, AT1G55450, AT5G58110, AT2G34123, AT1G11970, AT3G10130, ECT5, PME38, AT3G50350, AT1G21140, ARAC9, AT4G05620, AT2G38610, ZDS, AT1G21800, PMH2, AT3G13800, AT5G08180, LUL4, ICDH, PID,
NUDT18, AT5G61412, AT1G04684, AT5G56050, AT1G22060, ALAAT2, AT2G21210, MIOX5, AT1G59710, ARC3, MLO6, AT3G42870, SCPL34, AT4G02540, AT4G09462, SDG37, AT1G64140, AT3G08762, EXPA4, CPI1, AT2G14830, RABA1c, AT2G28060, MIR418, AT5G42910,
AT1G07380, AT4G32342, AT4G27875, AT5G61570, NEK4, emb1381, AT4G14500, AT2G18162, AT1G14040, AT1G35890, EMB2752, RTFL7, HUA1, RGE1, AT5G52970, AT4G00840, AT3G26020, AT1G27752, AT2G36710, AT3G44160, AT2G26270, AT3G27630, AT5G48980, AT3G12190, FRUCT5,
ACBP1, SCE1, AT1G17500, SLAH2, PIP5K9, VPS46.2, AT5G50410, AN, AT5G10980, PTB3, AT4G10190, UTr7, AT4G22990, D6PKL2, TOPP2, WR3, AT1G48080, MAPKKK6, AT5G57887, TIM50, AT1G28260, PUM18, AT3G28715, ATRER1A, AT3G32980,
HIPL2, DFO, AT5G18160, NF-YA1, AT1G77600, AT5G44260, AT4G16141, WRKY51, AT2G11626, AT5G55970, SETH6, AT2G18770, AT3G04920, RR16, AT3G07710, RALFL2, AT1G73760, AT1G16670, AT4G28811, AT4G08850, AT5G56040, AT4G09880, TOC120, TPR3, AT4G21520,
ZIP1, CRR6, PIN6, AT3G19550, AT1G07200, AT5G19490, AT2G18750, NRPB1, AT1G60130, AT1G53285, AT1G25300, ECT3, AT3G45830, IPK2BETA, AT3G56770, AT5G42350, HA3, AT4G29600, AT1G77480, CASP, AT5G47800, AT2G24755, AT5G50150, TOM20-3, EDA35,
AT5G18150, AT3G22070, AT5G16610, DEG8, AT5G32460, BBX19, AT2G27650, AT2G44600, AT3G04732, AT3G06880, AT2G03955, AT4G12825, AT5G41800, AT4G10270, MTM2, AT5G50130, AT3G26860, AO4, AT5G11460, AT4G33280, GSTU25, EXO70E1, ERD7, AT2G27680, AT3G27640,
LHW, WRKY30, AT5G48175, LYM2, AT3G13061, AT4G37690, PnsB4, AT1G21960, GATA1, AT1G74790, AT5G17270, AT5G33330, ACR10, NHL25, AT1G74140, AT4G35810, WOX7, CP31B, AT5G48710, AT4G25150, AT1G06475, AT3G29310, AT1G53030, TPI, UMAMIT14,
MS5, BCE2, LCR66, AT3G17080, AT1G12050, AT5G15200, AT2G33170, AT5G53880, AT5G19950, AT2G10965, RBP47C', MIM, AT3G08600, AT4G34975, AT3G10015, AT1G59453, AT1G67420, CRP4, AT1G63080, scpl41, MYB48, AT3G58230, MIPS1, RPL, RS31a,
DJ1A, AT5G49530, FT1, AT5G05020, ATSAC1, CXE12, AT2G34186, VEL1, HEMA3, AT2G32240, AT1G11660, AT2G24513, AT1G76880, AT3G28216, EMB2217, AT1G54820, AT3G59350, AT4G31030, AT1G48840, AT1G69825, AT2G40815, AT5G60553, AT1G23700, AT3G17580, HB52,
AT1G20530, THX, IAA18, AT4G32870, AT4G33980, ET2, AT1G57720, AT1G53625, NF-YB11, AT4G14370, TSA1, AT3G07110, AT1G11170, AT1G18745, AT1G74490, AT4G28740, LLG2, AT3G52480, ZFP8, AT4G32295, AT1G79520, AT1G61575, AT4G24204, CDT1, AT2G37555,
AT2G39950, PGSIP3, AT2G46455, AT1G04295, AT1G06560, AT4G16748, RPS2, AT5G19740, AT4G31985, AT1G27170, AT5G12000, AT1G70782, AT2G40560, CER7, AT4G18596, AT1G80880, AT1G21530, FAF4, cPT9, AT3G21620, AT3G16530, AT1G77310, AT1G22810, MKK5, PP2-A5,
AT5G07330, TBP2, AT3G10120, GATA3, BBX17, SPL15, AT1G31950, AT4G31248, COBL1, AT4G19150, AT4G02610, AT3G53930, MLO13, AT4G34380, AT1G71828, AT1G11820, OXS3, AT3G50620, EMB1080, NHD2, CHR38, ABCG14, AT4G32700, ATSDI1, ILP1,
AT3G01310, AT1G79170, GSTU23, AT3G15690, ARR7, AT5G40690, AT5G27890, AT1G53325, FUS9, AT1G10717, ABCG1, AT1G72220, AT1G55840, CAM4, AT5G14860, AT1G72210, PHP, LBD21, RLP56, AT3G17400, AT5G22920, AT1G54550, ROC7, CLA1, PFA-DSP2,
AT1G19010, AT1G06170, AT3G19240, AT5G15815, AGD2, NPC6, LOX6, AT5G60090, AT1G80831, DGK2, CYP71B28, AT3G25190, AFB5, AT2G42040, AT3G52900, ACT8, MAPKKK5, YUC7, AT3G28540, AT5G60400, emb1703, AT2G27310, PIMT1, MAN7, AT2G42360,
SCRL20, KAN3, G18E, AT5G63180, APO1, APO4, SSN2, AT5G44080, CLE9, BLH11, PAP15, NADP-ME2, AT4G37445, AT5G19130, AT2G44360, PGA4, CIPK4, AT1G14480, AT5G04350, AT5G57750, AT4G36635, AT4G32020, AT1G24320, EXO70D1, MGP1,
TUA1, GRP16, RR12, CLE8, PPa5, AT1G48745, AT1G36070, BRG2, TFL1, AT3G11690, AT3G13227, AT1G44790, CBSX5, EYE, SCPL27, AT1G69990, HVA22A, AT1G26590, SK41, AT5G05840, SERAT1;1, UXS6, AT1G07520, AT2G21380, CCB1,
HYR1, THO1, KEA1, AT1G53163, emb1427, AT5G53690, BOU, AT2G21080, PDLP6, BME3, AT4G12450, AT4G15140, AT1G74630, AT1G10095, AT2G21100, AT2G06420, AT2G02170, AT1G25320, EHD1, AT3G22436, bZIP4, GAPCP-1, AT1G50760, MIR398a, ATL3,
AT5G55100, AT2G43090, RVE2, AT5G17080, AT3G04860, AT1G76910, RALFL3, DCL3, AT1G70870, AT3G26760, AT5G62660, AAE13, PMAT1, AT2G24880, WAVH1, AT3G02490, AT3G09800, CYCT1;1, ROC5, AT4G16200, PFA-DSP3, LDL1, HTA2, AT3G55720, AT2G20721,
AT1G23030, IQD14, FAP2, AT5G67490, AS1, AT2G22660, AT5G09345, AT4G26130, PUM12, NF-YA6, AT2G03250, BPS2, UCC2, AT3G50880, CKB4, STY17, AT3G51632, AT3G22270, AT2G22730, AT4G12405, AT1G51400, AT4G37080, AT2G05260, AT3G27809, AT3G21330,
AT2G16210, AT1G02740, AT2G04090, AT5G44770, AT2G25990, AT5G26848, AT3G16160, AT1G28305, AT4G19740, GSTF12, AT1G14590, FAC1, AT3G21140, AT5G01480, FTSZ1-1, AT5G07790, AT3G09085, RCAR1, FAD8, AT5G49690, AT4G31250, AT2G28770, SHM7, AT4G13505, AT5G52547,
COR47, AT1G51200, MYBC1, AT3G49480, AT3G03726, AT3G56720, AT4G26790, UMAMIT15, AT4G27885, AT5G02920, EMB3144, AT2G18969, AT3G52580, GAUT12, TAF2, ROP1, BGLU29, AT3G55420, AT5G06810, IRT1, AT2G30362, AT4G08345, KCO2, OBP1, AT1G73660
